Curated Gene Ontology annotations of one organism
Evidence codes: EXP inferred from experiment

extracellular region (cellular component, GO:0005576)
- P0DUU6 (Venom peptide Sa81): located in, EXP PMID:34023397
- P0DUV1 (FMRFamide-like peptide Sa12b): located in, EXP PMID:31658776; located in, EXP PMID:34023397
- P0DUU7 (Venom peptide Sa10): located in, EXP PMID:34023397

Organism: Sphex argentatus argentatus
